Relations of Homo sapiens SHMT2 in curated interaction databases, through Pathway Commons

SHMT2 interacts with A1BG (BioGRID) [PMID 22658674]; AARS2 (BioGRID) [PMID 34079125]; AASS (BioGRID) [PMID 31536960]; ABCC5 (BioGRID) [PMID 22658674]; ABCF2 (BioGRID) [PMID 22658674]; ABI2 (BioGRID) [PMID 22658674]; ABRAXAS2 (IntAct/BioGRID) [PMID 24075985, 28514442, 31142841, 31253574, 33961781]; ACAD9 (BioGRID) [PMID 32877691]; ACADS (BioGRID) [PMID 35831314]; ACO1 (BioGRID) [PMID 22658674]; ACO2 (BioGRID) [PMID 24981860]; ACOT9 (BioGRID) [PMID 31536960]; ACTL6A (BioGRID) [PMID 22658674]; ACTN4 (BioGRID) [PMID 24981860]; ADAL (BioGRID) [PMID 22658674]; ADNP2 (BioGRID) [PMID 22658674]; ADRB2 (BioGRID) [PMID 23798571]; AGAP11 (BioGRID) [PMID 22658674]; AGR2 (BioGRID) [PMID 30575818]; AHCTF1 (BioGRID) [PMID 22658674]; AHCY (BioGRID) [PMID 24981860]; AIFM1 (IntAct/BioGRID) [PMID 29568061, 34079125]; AKAP8L (BioGRID) [PMID 22658674]; ALDH18A1 (BioGRID) [PMID 22658674, 24981860]; ALDOC (BioGRID) [PMID 22658674].
SHMT2 interacts with AMOTL1 (BioGRID) [PMID 22658674]; ANKRD49 (BioGRID) [PMID 22658674]; ANLN (BioGRID) [PMID 31586073]; AOC2 (BioGRID) [PMID 22658674]; APAF1 (BioGRID) [PMID 22658674]; APEH (BioGRID) [PMID 22863883]; APP (BioGRID) [PMID 21832049]; AQR (BioGRID) [PMID 22658674]; ARFIP1 (BioGRID) [PMID 22863883]; ARHGAP36 (IntAct/BioGRID) [PMID 32203420]; ARHGAP39 (BioGRID) [PMID 32203420]; ARHGEF15 (BioGRID) [PMID 32203420]; ARHGEF16 (IntAct/BioGRID) [PMID 32203420]; ARHGEF3 (BioGRID) [PMID 22658674]; ARID1A (BioGRID) [PMID 22658674]; ARL2BP (BioGRID) [PMID 22658674]; ARL6IP1 (IntAct/BioGRID) [PMID 25416956, 26871637]; ARMC5 (BioGRID) [PMID 35687106]; ARMH3 (BioGRID) [PMID 22658674]; ATF2 (IntAct/BioGRID) [PMID 22304920]; ATF4 (BioGRID) [PMID 22658674]; ATG4B (BioGRID) [PMID 22658674]; ATG7 (BioGRID) [PMID 22863883]; ATP1A1 (BioGRID) [PMID 35681168]; ATP1A3 (BioGRID) [PMID 22658674].
SHMT2 interacts with ATP5F1C (BioGRID) [PMID 31536960]; ATP5MF-PTCD1 (BioGRID) [PMID 22658674]; ATP5PB (BioGRID) [PMID 31536960]; ATP6V1A (BioGRID) [PMID 26344197]; ATP6V1C1 (BioGRID) [PMID 22863883]; AUH (BioGRID) [PMID 32877691]; AURKA (BioGRID) [PMID 32989298]; AURKAIP1 (IntAct/BioGRID) [PMID 29568061]; BABAM1 (IntAct/BioGRID) [PMID 19615732, 26186194, 28514442, 31253574, 33961781]; BABAM2 (IntAct/BioGRID) [PMID 19615732, 28514442, 31253574, 33961781]; BACH1 (BioGRID) [PMID 22658674]; BAG1 (BioGRID) [PMID 34428256]; BAP1 (BioGRID) [PMID 35446349]; BBIP1 (BioGRID) [PMID 22658674]; BCAP31 (BioGRID) [PMID 31536960]; BCL2L14 (IntAct/BioGRID) [PMID 30833792]; BGLT3 (BioGRID) [PMID 32347575]; BIN1 (BioGRID) [PMID 22658674]; BIN3 (BioGRID) [PMID 22658674]; BIRC3 (BioGRID) [PMID 30948266]; BMP8B (BioGRID) [PMID 22658674]; BMPR1A (BioGRID) [PMID 27684187]; BMS1 (BioGRID) [PMID 22658674]; BPHL (BioGRID) [PMID 22658674]; BRCC3 (IntAct/BioGRID) [PMID 19615732, 28514442, 31253574, 33961781].
SHMT2 interacts with BTBD6 (BioGRID) [PMID 22658674]; C1QBP (BioGRID) [PMID 32877691]; C1orf21 (BioGRID) [PMID 22658674]; C3orf62 (IntAct) [PMID 35016035]; C8orf82 (BioGRID) [PMID 32877691]; C9orf40 (BioGRID) [PMID 22658674]; C9orf78 (BioGRID) [PMID 35241646]; CA5B (BioGRID) [PMID 22658674]; CAB39 (IntAct/BioGRID) [PMID 32296183]; CADM4 (BioGRID) [PMID 22658674]; CAMKMT (BioGRID) [PMID 22658674]; CAND1 (BioGRID) [PMID 22863883]; CANX (BioGRID) [PMID 24981860]; CCDC90B (BioGRID) [PMID 32877691]; CCNF (BioGRID) [PMID 33729478]; CCP110 (BioGRID) [PMID 22658674]; CCT3 (BioGRID) [PMID 31536960]; CCT7 (BioGRID) [PMID 31536960]; CD274 (BioGRID) [PMID 32941674]; CEP164 (BioGRID) [PMID 22658674]; CEP250 (BioGRID) [PMID 22658674]; CFAP119 (BioGRID) [PMID 22658674]; CFTR (IntAct) [PMID 26618866, 29924966, 36012204]; CHCHD1 (BioGRID) [PMID 32877691]; CHD3 (BioGRID) [PMID 22658674].
SHMT2 interacts with CHMP4C (BioGRID) [PMID 31586073]; CHP1 (BioGRID) [PMID 22658674]; CLEC16A (BioGRID) [PMID 36538041]; CLEC2D (IntAct/BioGRID) [PMID 27107012]; CLPP (BioGRID) [PMID 31056398, 31536960, 32628020]; CLUAP1 (BioGRID) [PMID 22658674]; CMTM5 (IntAct/BioGRID) [PMID 25416956, 26871637, 29892012]; COL4A3 (BioGRID) [PMID 22658674]; COPA (BioGRID) [PMID 22658674]; COPB1 (BioGRID) [PMID 22658674]; COPE (BioGRID) [PMID 22658674]; COPG2 (BioGRID) [PMID 22658674]; COPRS (BioGRID) [PMID 22658674]; COX14 (IntAct/BioGRID) [PMID 29568061]; COX15 (BioGRID) [PMID 32877691]; COX4I1 (BioGRID) [PMID 34079125]; COX5B (BioGRID) [PMID 22658674]; COX8A (BioGRID) [PMID 34079125]; CPNE8 (BioGRID) [PMID 22658674]; CPSF7 (BioGRID) [PMID 22658674]; CRCP (BioGRID) [PMID 22658674]; CREB3 (IntAct/BioGRID) [PMID 21516116, 22658674]; CRLF1 (BioGRID) [PMID 22658674]; CRYZ (BioGRID) [PMID 32877691]; CRYZL1 (BioGRID) [PMID 22658674].
SHMT2 interacts with CS (BioGRID) [PMID 22658674, 32877691, 34079125]; CSNK2B (HPRD) [PMID 10549165]; CTCF (BioGRID) [PMID 30459231]; CTDSP2 (BioGRID) [PMID 22658674]; CTNNB1 (BioGRID) [PMID 31536960]; CTR9 (IntAct/BioGRID) [PMID 26496610]; CTTN (BioGRID) [PMID 22863883]; CUL1 (IntAct/BioGRID) [PMID 21145461]; CUL2 (BioGRID) [PMID 22658674]; CUL3 (IntAct/BioGRID) [PMID 21145461, 35563538]; CUL5 (BioGRID) [PMID 22863883]; CUL7 (BioGRID) [PMID 24711643]; DCTN2 (BioGRID) [PMID 26344197]; DCTN4 (BioGRID) [PMID 28718761]; DDA1 (IntAct/BioGRID) [PMID 20562859]; DDX1 (BioGRID) [PMID 26344197]; DDX24 (BioGRID) [PMID 22658674]; DDX28 (BioGRID) [PMID 32877691]; DDX41 (BioGRID) [PMID 22658674]; DECR1 (BioGRID) [PMID 22658674]; DEGS1 (IntAct) [PMID 17353931]; DGKQ (BioGRID) [PMID 22658674]; DHX30 (BioGRID) [PMID 32877691]; DHX38 (BioGRID) [PMID 22658674]; DHX8 (BioGRID) [PMID 22658674].
SHMT2 interacts with DKC1 (BioGRID) [PMID 22658674]; DLD (IntAct/BioGRID) [PMID 29128334]; DMTN (BioGRID) [PMID 22658674]; DNA2 (BioGRID) [PMID 22658674]; DNAJA3 (BioGRID) [PMID 33957083]; DNAJB4 (BioGRID) [PMID 22658674]; DNAJC15 (BioGRID) [PMID 33957083]; DNAJC19 (BioGRID) [PMID 33957083]; DNAJC28 (BioGRID) [PMID 33957083]; DNAJC30 (BioGRID) [PMID 33957083]; DNAJC4 (BioGRID) [PMID 33957083]; DNHD1 (BioGRID) [PMID 22658674]; DOCK8 (IntAct/BioGRID) [PMID 32203420]; DPH7 (BioGRID) [PMID 22658674]; DPP8 (BioGRID) [PMID 33961781]; DPP9 (BioGRID) [PMID 33961781]; DUSP21 (BioGRID) [PMID 28675297]; DUSP28 (BioGRID) [PMID 28675297]; DUX4 (IntAct/BioGRID) [PMID 26816005]; DYNC1LI2 (BioGRID) [PMID 28718761]; DYNLL1 (IntAct/BioGRID) [PMID 27173435]; DYNLL2 (IntAct/BioGRID) [PMID 27173435]; E2F2 (BioGRID) [PMID 22658674]; EBP (BioGRID) [PMID 22658674]; ECT2 (BioGRID) [PMID 31586073].
SHMT2 interacts with EDC4 (BioGRID) [PMID 22658674]; EFEMP1 (BioGRID) [PMID 22658674]; EFTUD2 (BioGRID) [PMID 28515276]; EIF1B (IntAct/BioGRID) [PMID 17353931]; EIF4EBP1 (BioGRID) [PMID 26344197]; EIF6 (IntAct) [PMID 17353931]; ELP2 (BioGRID) [PMID 22658674]; ELP4 (BioGRID) [PMID 22658674]; ENDOD1 (BioGRID) [PMID 22658674]; ENOX2 (BioGRID) [PMID 22658674]; ERP44 (BioGRID) [PMID 24981860]; ESR1 (BioGRID) [PMID 20348541]; EVC (BioGRID) [PMID 22658674]; EXD2 (BioGRID) [PMID 32877691]; EXOC2 (BioGRID) [PMID 22658674]; EXOC7 (BioGRID) [PMID 22658674]; EZH2 (BioGRID) [PMID 36517590]; EZR (BioGRID) [PMID 26344197]; FAM110C (BioGRID) [PMID 22658674]; FAM117B (BioGRID) [PMID 22658674]; FAM13A (BioGRID) [PMID 22658674]; FAM210A (BioGRID) [PMID 22658674]; FARS2 (BioGRID) [PMID 22658674]; FASTKD2 (BioGRID) [PMID 32877691]; FASTKD3 (IntAct/BioGRID) [PMID 20869947, 32877691].
SHMT2 interacts with FASTKD5 (BioGRID) [PMID 32877691]; FAT4 (BioGRID) [PMID 22658674]; FBXO38 (BioGRID) [PMID 22658674]; FBXO5 (BioGRID) [PMID 22658674]; FBXO7 (BioGRID) [PMID 27503909, 35182481]; FBXW11 (BioGRID) [PMID 25515538]; FEN1 (BioGRID) [PMID 22658674]; FHIP1A (IntAct) [PMID 34882091]; FHIP1B (IntAct) [PMID 34882091]; FHIP2A (IntAct) [PMID 34882091]; FHIP2B (IntAct) [PMID 34882091]; FLVCR2 (BioGRID) [PMID 22658674]; FNBP1 (BioGRID) [PMID 22658674]; FNBP1L (BioGRID) [PMID 22658674]; FOXRED1 (BioGRID) [PMID 22658674]; FUNDC2 (BioGRID) [PMID 22658674]; G3BP1 (BioGRID) [PMID 22658674]; GABPB1-AS1 (BioGRID) [PMID 22658674]; GAP43 (BioGRID) [PMID 31536960]; GATAD1 (BioGRID) [PMID 22658674]; GATD3 (BioGRID) [PMID 32877691]; GCOM1 (BioGRID) [PMID 22658674]; GDAP1 (BioGRID) [PMID 22658674]; GFM1 (BioGRID) [PMID 32877691]; GFM2 (BioGRID) [PMID 32877691].
SHMT2 interacts with GGH (BioGRID) [PMID 24981860]; GIPC3 (BioGRID) [PMID 22658674]; GLUD2 (BioGRID) [PMID 22658674]; GMEB2 (BioGRID) [PMID 22658674]; GNAS (IntAct/BioGRID) [PMID 17353931]; GOLPH3L (BioGRID) [PMID 22658674]; GORASP2 (BioGRID) [PMID 26344197]; GOT1 (BioGRID) [PMID 22658674]; GPA33 (BioGRID) [PMID 22658674]; GPATCH11 (BioGRID) [PMID 22658674]; GRB2 (IntAct) [PMID 12577067]; GRK6 (BioGRID) [PMID 22658674]; GRPEL1 (BioGRID) [PMID 22658674]; GRSF1 (BioGRID) [PMID 29395067, 32877691]; GSPT2 (BioGRID) [PMID 22863883]; GTF2A1 (BioGRID) [PMID 22658674]; GTF2E2 (BioGRID) [PMID 22658674]; H1-10 (BioGRID) [PMID 22863883]; H1-5 (BioGRID) [PMID 22863883]; H2AC4 (BioGRID) [PMID 22658674]; H2AC8 (BioGRID) [PMID 22658674]; H2BC17 (BioGRID) [PMID 22658674]; H4C5 (BioGRID) [PMID 22658674]; H4C9 (BioGRID) [PMID 22658674]; HADHA (BioGRID) [PMID 31536960].
SHMT2 interacts with HARS2 (BioGRID) [PMID 22658674]; HDAC5 (BioGRID) [PMID 21081666]; HDAC6 (BioGRID) [PMID 22658674]; HDAC7 (BioGRID) [PMID 22658674]; HDLBP (BioGRID) [PMID 36244648]; HEBP2 (BioGRID) [PMID 22658674]; HERC3 (BioGRID) [PMID 22658674]; HERC4 (BioGRID) [PMID 22658674]; HES4 (BioGRID) [PMID 22658674]; HEXIM1 (BioGRID) [PMID 22658674]; HGS (BioGRID) [PMID 22658674]; HINFP (BioGRID) [PMID 22658674]; HINT2 (BioGRID) [PMID 22658674, 32877691]; HJURP (BioGRID) [PMID 22658674]; HK1 (BioGRID) [PMID 31536960]; HLA-B (IntAct) [PMID 17353931]; HMG20A (BioGRID) [PMID 22658674]; HMGB2 (BioGRID) [PMID 22658674, 24981860]; HNRNPAB (BioGRID) [PMID 22658674]; HNRNPM (BioGRID) [PMID 22658674]; HP1BP3 (BioGRID) [PMID 22658674]; HSCB (BioGRID) [PMID 33957083]; HSP90AA1 (BioGRID) [PMID 31536960]; HSP90AB1 (BioGRID) [PMID 31536960]; HSP90AB2P (BioGRID) [PMID 22658674].
SHMT2 interacts with HSPA1A (BioGRID) [PMID 32687490]; HSPA1B (BioGRID) [PMID 32687490]; HSPA4 (BioGRID) [PMID 22658674]; HSPA5 (BioGRID) [PMID 22658674]; HSPA7 (BioGRID) [PMID 32687490]; HSPA9 (BioGRID) [PMID 22658674, 33957083]; HSPD1 (IntAct/BioGRID) [PMID 29568061]; HSPE1 (BioGRID) [PMID 26344197]; HULC (BioGRID) [PMID 32572027]; HUWE1 (BioGRID) [PMID 25147182]; IDE (BioGRID) [PMID 22863883]; IDH2 (BioGRID) [PMID 24981860]; IFNAR1 (BioGRID) [PMID 24075985]; IFNGR1 (BioGRID) [PMID 22658674]; IKBKE (IntAct) [PMID 17353931]; IL18 (BioGRID) [PMID 22658674]; ILF2 (IntAct/BioGRID) [PMID 20808282]; ILF3 (BioGRID) [PMID 31772275]; ILK (BioGRID) [PMID 22658674]; IMMP2L (IntAct/BioGRID) [PMID 31617661]; INHBE (BioGRID) [PMID 22658674]; INTS6 (BioGRID) [PMID 22658674]; ISY1 (BioGRID) [PMID 22658674]; ITPA (BioGRID) [PMID 22658674]; IVNS1ABP (BioGRID) [PMID 22863883].
SHMT2 interacts with IWS1 (BioGRID) [PMID 22658674]; JMJD6 (BioGRID) [PMID 22658674, 22863883]; JUN (IntAct) [PMID 25609649]; KANK1 (BioGRID) [PMID 22658674]; KASH5 (IntAct/BioGRID) [PMID 27107012]; KDM4C (IntAct/BioGRID) [PMID 22658674, 24981860]; KHDC4 (BioGRID) [PMID 22658674]; KIAA1217 (BioGRID) [PMID 22658674]; KIF14 (BioGRID) [PMID 31586073]; KIF20A (BioGRID) [PMID 31586073]; KIF21A (BioGRID) [PMID 22658674]; KIF23 (BioGRID) [PMID 31586073]; KIRREL3 (IntAct) [PMID 25902260]; KLHDC4 (BioGRID) [PMID 22658674]; KNSTRN (BioGRID) [PMID 22658674]; KYAT1 (BioGRID) [PMID 22658674]; KYAT3 (BioGRID) [PMID 22658674]; L1TD1 (IntAct) [PMID 25702638]; LDHB (BioGRID) [PMID 31536960]; LIMA1 (BioGRID) [PMID 22658674]; LIN9 (BioGRID) [PMID 22658674]; LMNA (BioGRID) [PMID 22658674]; LONP1 (BioGRID) [PMID 32877691]; LRPPRC (BioGRID) [PMID 22658674, 31536960, 32877691]; LRRC42 (BioGRID) [PMID 22658674].
SHMT2 interacts with LRRK2 (IntAct) [PMID 31046837]; LUC7L2 (BioGRID) [PMID 22863883]; LUC7L3 (BioGRID) [PMID 22658674]; MACF1 (BioGRID) [PMID 22658674]; MADD (BioGRID) [PMID 22658674]; MAL2 (IntAct/BioGRID) [PMID 26871637]; MAP2K2 (IntAct/BioGRID) [PMID 32707033]; MAP3K6 (BioGRID) [PMID 22658674]; MAP3K7 (IntAct/BioGRID) [PMID 32707033]; MAPK12 (BioGRID) [PMID 26344197]; MAPT (IntAct) [PMID 35063084]; MATCAP2 (IntAct/BioGRID) [PMID 30021884]; MBD1 (BioGRID) [PMID 22658674]; MBD4 (BioGRID) [PMID 22658674]; MBNL3 (BioGRID) [PMID 22658674]; MCM7 (IntAct) [PMID 20808282]; MCU (BioGRID) [PMID 32877691]; MCUB (BioGRID) [PMID 32877691]; MCUR1 (BioGRID) [PMID 32877691]; MDH2 (BioGRID) [PMID 32877691]; ME2 (BioGRID) [PMID 31536960]; MED28 (BioGRID) [PMID 22658674]; MEF2D (BioGRID) [PMID 22658674]; MEIS1 (BioGRID) [PMID 22658674]; METTL14 (IntAct/BioGRID) [PMID 29507755].
SHMT2 interacts with METTL15 (BioGRID) [PMID 32877691]; METTL17 (BioGRID) [PMID 32877691]; METTL2A (BioGRID) [PMID 22658674]; MGST3 (IntAct) [PMID 29568061]; MIR3652 (BioGRID) [PMID 22658674]; MIX23 (BioGRID) [PMID 22658674]; MKS1 (BioGRID) [PMID 22658674]; MLH3 (BioGRID) [PMID 22658674]; MOB3A (BioGRID) [PMID 37536630]; MORC4 (BioGRID) [PMID 22658674]; MPDZ (BioGRID) [PMID 22658674]; MRM1 (BioGRID) [PMID 29568061]; MRPL11 (BioGRID) [PMID 32877691]; MRPL37 (BioGRID) [PMID 22658674]; MRPL58 (IntAct/BioGRID) [PMID 20186120, 32877691]; MRPS10 (BioGRID) [PMID 22658674]; MRPS12 (BioGRID) [PMID 32877691]; MRPS18C (BioGRID) [PMID 22658674]; MRPS21 (BioGRID) [PMID 22658674]; MRPS22 (BioGRID) [PMID 22658674]; MRPS26 (BioGRID) [PMID 32877691]; MRRF (BioGRID) [PMID 32877691]; MTERF3 (BioGRID) [PMID 32877691]; MTFMT (BioGRID) [PMID 32877691]; MTFR1 (BioGRID) [PMID 22658674].
SHMT2 interacts with MTG2 (BioGRID) [PMID 32877691]; MTIF2 (BioGRID) [PMID 32877691]; MTIF3 (BioGRID) [PMID 32877691]; MTNAP1 (BioGRID) [PMID 32877691]; MTOR (BioGRID) [PMID 22658674]; MTRES1 (BioGRID) [PMID 32877691]; MTRF1 (BioGRID) [PMID 32877691]; MTRF1L (BioGRID) [PMID 32877691]; MTRFR (BioGRID) [PMID 32877691]; MYC (BioGRID) [PMID 29467282, 36424410]; MYLK (IntAct/BioGRID) [PMID 32707033]; MYLK4 (IntAct/BioGRID) [PMID 32707033]; MYO18A (BioGRID) [PMID 22658674]; MYO1E (BioGRID) [PMID 22658674]; MYO9A (BioGRID) [PMID 32203420]; MYZAP (BioGRID) [PMID 22658674]; NAA40 (BioGRID) [PMID 33916271]; NAB1 (BioGRID) [PMID 22658674]; NANS (BioGRID) [PMID 22658674]; NAPRT (BioGRID) [PMID 26344197]; NASP (BioGRID) [PMID 22863883]; NCBP3 (IntAct) [PMID 26382858]; NDC80 (BioGRID) [PMID 22658674]; NDN (BioGRID) [PMID 32529326]; NDRG1 (IntAct/BioGRID/HPRD) [PMID 17220478].
SHMT2 interacts with NDUFS2 (BioGRID) [PMID 22658674]; NDUFS3 (BioGRID) [PMID 22658674]; NDUFV3 (BioGRID) [PMID 22658674]; NEK7 (IntAct/BioGRID) [PMID 32707033]; NENF (BioGRID) [PMID 31536960]; NFATC3 (BioGRID) [PMID 22658674]; NFX1 (BioGRID) [PMID 22658674]; NFYA (BioGRID) [PMID 22658674]; NGRN (BioGRID) [PMID 32877691]; NIPSNAP1 (BioGRID) [PMID 22658674]; NLRP13 (BioGRID) [PMID 26344197]; NNT (BioGRID) [PMID 31536960]; NOC2L (BioGRID) [PMID 22658674]; NOD1 (BioGRID) [PMID 22658674]; NOL8 (BioGRID) [PMID 22658674]; NOP56 (BioGRID) [PMID 22658674]; NOTCH2NLA (BioGRID) [PMID 22658674]; NPAS2 (BioGRID) [PMID 22658674]; NR2C2 (BioGRID) [PMID 30463901]; NR2F1-AS1 (BioGRID) [PMID 22658674]; NT5C3A (IntAct/BioGRID) [PMID 30833792]; NT5C3B (BioGRID) [PMID 22658674]; NTN4 (BioGRID) [PMID 22658674]; NTRK1 (BioGRID) [PMID 25921289]; NUP205 (BioGRID) [PMID 22658674].
SHMT2 interacts with NUTF2 (BioGRID) [PMID 22658674]; OAT (BioGRID) [PMID 31536960]; OBSL1 (BioGRID) [PMID 24711643]; OCIAD1 (BioGRID) [PMID 22658674]; OGT (BioGRID) [PMID 32994395]; OSGIN1 (BioGRID) [PMID 22658674]; OTC (BioGRID) [PMID 32877691]; OTUB1 (IntAct) [PMID 26752685]; P4HA1 (BioGRID) [PMID 31536960]; PAFAH1B2 (BioGRID) [PMID 26344197]; PAK4 (IntAct) [PMID 29100370]; PALMD (BioGRID) [PMID 22658674]; PARL (IntAct/BioGRID) [PMID 31617661]; PARP1 (BioGRID) [PMID 22658674]; PAWR (BioGRID) [PMID 22863883]; PBX2 (BioGRID) [PMID 22658674]; PCID2 (BioGRID) [PMID 22658674]; PDCL3 (BioGRID) [PMID 22658674]; PDHA1 (IntAct/BioGRID) [PMID 29128334, 34079125]; PDK1 (IntAct/BioGRID) [PMID 29568061]; PDLIM7 (BioGRID) [PMID 22658674]; PDPR (BioGRID) [PMID 22658674]; PEBP1 (IntAct/BioGRID) [PMID 31980649]; PFAS (BioGRID) [PMID 22658674]; PHB1 (BioGRID) [PMID 27025967].
SHMT2 interacts with PIBF1 (BioGRID) [PMID 22658674]; PIGN (BioGRID) [PMID 22658674]; PIN4 (BioGRID) [PMID 22658674]; PIN4P1 (BioGRID) [PMID 22658674]; PLEKHA4 (BioGRID) [PMID 31091453]; PLEKHF2 (BioGRID) [PMID 22658674]; PLEKHM1P1 (BioGRID) [PMID 22658674]; PMPCA (BioGRID) [PMID 32877691]; PMPCB (BioGRID) [PMID 22658674, 32877691]; POLA1 (BioGRID) [PMID 22658674]; POLDIP2 (BioGRID) [PMID 22658674]; POLR1A (BioGRID) [PMID 22658674]; PPARD (BioGRID) [PMID 15604093]; PPHLN1 (BioGRID) [PMID 22658674]; PPM1G (IntAct/BioGRID) [PMID 27880917]; PPP1R8 (BioGRID) [PMID 26344197]; PPP5C (BioGRID) [PMID 22658674]; PPP6C (BioGRID) [PMID 27684187]; PREX1 (BioGRID) [PMID 32203420]; PRKAB1 (IntAct) [PMID 17353931]; PRKCE (IntAct/BioGRID) [PMID 31980649]; PRKCZ (IntAct/BioGRID) [PMID 32707033]; PRKD2 (IntAct/BioGRID) [PMID 32707033]; PRKN (BioGRID) [PMID 35256949, 35509820]; PRMT1 (BioGRID) [PMID 22658674, 34728620].
SHMT2 interacts with PRNP (BioGRID) [PMID 36543142]; PRPF8 (BioGRID) [PMID 22658674]; PRRC1 (BioGRID) [PMID 26344197]; PRUNE1 (BioGRID) [PMID 22658674]; PSMC2 (BioGRID) [PMID 22658674]; PSMC3 (BioGRID) [PMID 22658674]; PSMG3 (BioGRID) [PMID 22863883]; PTCD1 (BioGRID) [PMID 22658674]; PTPN23 (IntAct/BioGRID) [PMID 28330616]; PTRHD1 (BioGRID) [PMID 22658674]; PUM3 (BioGRID) [PMID 22658674]; PXN (BioGRID) [PMID 22658674]; RAB5B (BioGRID) [PMID 22658674]; RAB8A (BioGRID) [PMID 22658674]; RABGAP1L (BioGRID) [PMID 22658674]; RAF1 (BioGRID) [PMID 36244648]; RALY (BioGRID) [PMID 22658674]; RAP2A (BioGRID) [PMID 22658674]; RAPGEF6 (BioGRID) [PMID 22658674]; RAPGEFL1 (BioGRID) [PMID 22658674]; RASSF9 (BioGRID) [PMID 22658674]; RBM10 (BioGRID) [PMID 22658674]; RBM39 (BioGRID) [PMID 28302793]; RBM6 (BioGRID) [PMID 22658674]; RBM7 (BioGRID) [PMID 22658674].
SHMT2 interacts with RCC1 (BioGRID) [PMID 22658674]; RELT (BioGRID) [PMID 22658674]; RFXANK (BioGRID) [PMID 22658674]; RHBDF1 (BioGRID) [PMID 22658674]; RHOA (BioGRID) [PMID 26344197]; RHOG (BioGRID) [PMID 31871319]; RIGI (BioGRID) [PMID 32513696]; RIOK1 (BioGRID) [PMID 21081503]; RIPK2 (BioGRID) [PMID 22658674]; RIPK4 (IntAct/BioGRID) [PMID 32707033]; RMND1 (BioGRID) [PMID 32877691]; RNASEH2A (BioGRID) [PMID 22658674]; RND3 (BioGRID) [PMID 31871319]; RNF10 (BioGRID) [PMID 22658674]; RNF113A (BioGRID) [PMID 35819319]; RNF144B (BioGRID) [PMID 22658674]; RPGRIP1L (BioGRID) [PMID 22658674]; RPS4Y1 (BioGRID) [PMID 33961781]; RPUSD3 (BioGRID) [PMID 32877691]; RPUSD4 (BioGRID) [PMID 32877691]; RSRP1 (BioGRID) [PMID 22658674]; RYK (BioGRID) [PMID 22658674]; S100A11 (BioGRID) [PMID 22658674]; SAMD9 (BioGRID) [PMID 22658674]; SAP30BP (BioGRID) [PMID 22658674].
SHMT2 interacts with SCAF8 (BioGRID) [PMID 22658674]; SCARNA16 (BioGRID) [PMID 22658674]; SCARNA27 (BioGRID) [PMID 22658674]; SCARNA3 (BioGRID) [PMID 22658674]; SCARNA5 (BioGRID) [PMID 22658674]; SCLY (BioGRID) [PMID 26344197]; SCRIB (BioGRID) [PMID 22658674]; SDHA (IntAct/BioGRID) [PMID 29128334]; SEC24D (BioGRID) [PMID 22863883]; SEC31A (BioGRID) [PMID 22658674]; SF3A1 (BioGRID) [PMID 24981860]; SF3A3 (BioGRID) [PMID 24981860]; SFXN1 (IntAct/BioGRID) [PMID 29568061, 34079125]; SHMT1 (IntAct/BioGRID) [PMID 22863883, 28514442, 33961781]; SIRT4 (IntAct) [PMID 25525879]; SIRT5 (BioGRID) [PMID 35770730]; SLC16A11 (IntAct) [PMID 28666119]; SLC25A12 (BioGRID) [PMID 32877691]; SLFN11 (BioGRID) [PMID 33863777]; SLIRP (BioGRID) [PMID 32877691]; SMARCC2 (BioGRID) [PMID 22658674]; SMCHD1 (BioGRID) [PMID 24981860]; SND1 (BioGRID) [PMID 31536960]; SNORA13 (BioGRID) [PMID 22658674]; SNORA17A (BioGRID) [PMID 22658674].
SHMT2 interacts with SNORA17B (BioGRID) [PMID 22658674]; SNORA21 (BioGRID) [PMID 22658674]; SNORA30 (BioGRID) [PMID 22658674]; SNORA33 (BioGRID) [PMID 22658674]; SNORA3B (BioGRID) [PMID 22658674]; SNORA52 (BioGRID) [PMID 22658674]; SNORA54 (BioGRID) [PMID 22658674]; SNORA5A (BioGRID) [PMID 22658674]; SNORA6 (BioGRID) [PMID 22658674]; SNORA63 (BioGRID) [PMID 22658674]; SNORA66 (BioGRID) [PMID 22658674]; SNORA74A (BioGRID) [PMID 22658674]; SNORA74B (BioGRID) [PMID 22658674]; SNORA8 (BioGRID) [PMID 22658674]; SNORD104 (BioGRID) [PMID 22658674]; SNORD21 (BioGRID) [PMID 22658674]; SNORD22 (BioGRID) [PMID 22658674]; SNORD24 (BioGRID) [PMID 22658674]; SNORD41 (BioGRID) [PMID 22658674]; SNORD54 (BioGRID) [PMID 22658674]; SNORD7 (BioGRID) [PMID 22658674]; SNORD76 (BioGRID) [PMID 22658674]; SNORD9 (BioGRID) [PMID 22658674]; SNX1 (BioGRID) [PMID 22863883]; SNX14 (BioGRID) [PMID 22658674].
SHMT2 interacts with SNX6 (BioGRID) [PMID 22863883]; SNX8 (BioGRID) [PMID 22658674]; SOAT1 (IntAct/BioGRID) [PMID 29128334]; SPIN4 (BioGRID) [PMID 22658674]; SPN (BioGRID) [PMID 22658674]; SPRTN (BioGRID) [PMID 33567341]; SPRYD4 (BioGRID) [PMID 22658674]; SQSTM1 (BioGRID) [PMID 31536960]; SRSF1 (BioGRID) [PMID 22658674]; SSBP1 (BioGRID) [PMID 32877691]; SSH3 (BioGRID) [PMID 22658674]; STAT1 (BioGRID) [PMID 22863883]; STAT3 (BioGRID) [PMID 22658674]; STAU2 (BioGRID) [PMID 22658674]; STK10 (BioGRID) [PMID 22658674]; STRADA (BioGRID) [PMID 22658674]; STRIP1 (BioGRID) [PMID 22658674]; STRN4 (BioGRID) [PMID 22658674]; SUPT5H (BioGRID) [PMID 22658674]; SURF1 (BioGRID) [PMID 32877691]; SYNJ2BP (BioGRID) [PMID 31536960]; SZT2 (BioGRID) [PMID 22658674]; TAB1 (BioGRID) [PMID 22658674]; TACO1 (BioGRID) [PMID 32877691]; TAGLN (IntAct) [PMID 32774160].
SHMT2 interacts with TBC1D15 (BioGRID) [PMID 22863883]; TBC1D16 (BioGRID) [PMID 22658674]; TBC1D7 (BioGRID) [PMID 22658674]; TBRG4 (BioGRID) [PMID 32877691]; TCF12 (BioGRID) [PMID 22658674]; TEFM (BioGRID) [PMID 32877691]; TFAM (BioGRID) [PMID 32877691]; TFB1M (BioGRID) [PMID 22658674]; THOC7 (BioGRID) [PMID 22658674]; TIMM29 (BioGRID) [PMID 32877691]; TLN1 (BioGRID) [PMID 22658674]; TMEM184A (IntAct/BioGRID) [PMID 28514442, 33961781]; TMEM276 (BioGRID) [PMID 22863883]; TMEM70 (BioGRID) [PMID 32877691]; TMOD2 (BioGRID) [PMID 22658674, 26344197]; TNFAIP8 (BioGRID) [PMID 22658674]; TNFRSF10D (IntAct) [PMID 17353931]; TP53BP1 (BioGRID) [PMID 22658674]; TPM3 (BioGRID) [PMID 22658674]; TRAP1 (BioGRID) [PMID 34079125]; TRERF1 (BioGRID) [PMID 22658674]; TRIM21 (BioGRID) [PMID 24981860]; TRIM28 (BioGRID) [PMID 29955894]; TRIM67 (BioGRID) [PMID 36215168]; TRIP6 (BioGRID) [PMID 22658674].
SHMT2 interacts with TRMT10C (IntAct) [PMID 18984158]; TRMT61B (IntAct/BioGRID) [PMID 29568061]; TRUB2 (BioGRID) [PMID 32877691]; TSFM (BioGRID) [PMID 32877691]; TTC39C (BioGRID) [PMID 22658674]; TTK (BioGRID) [PMID 22658674]; TTLL11 (BioGRID) [PMID 22658674]; TUBGCP3 (BioGRID) [PMID 22658674]; TUFM (BioGRID) [PMID 32877691]; TXNRD1 (BioGRID) [PMID 31536960]; TYK2 (BioGRID) [PMID 22658674]; U2AF2 (BioGRID) [PMID 24981860, 26641092]; UBA5 (IntAct/BioGRID) [PMID 20562859]; UBAP1 (BioGRID) [PMID 22658674]; UBR4 (BioGRID) [PMID 22658674]; UCHL3 (BioGRID) [PMID 30559450]; UIMC1 (BioGRID) [PMID 22658674]; UNC13A (BioGRID) [PMID 22658674]; USP6NL (BioGRID) [PMID 22658674]; USPL1 (BioGRID) [PMID 22658674]; UTP23 (BioGRID) [PMID 22658674]; VCP (BioGRID) [PMID 31536960]; VDAC2 (BioGRID) [PMID 31536960]; VIRMA (BioGRID) [PMID 29507755]; VPS11 (BioGRID) [PMID 22658674].
SHMT2 interacts with VPS35 (BioGRID) [PMID 22863883]; VWA8 (BioGRID) [PMID 32877691]; WDFY3 (BioGRID) [PMID 22658674]; WDR18 (BioGRID) [PMID 22658674]; WDR27 (BioGRID) [PMID 22658674]; WDR76 (BioGRID) [PMID 31353912]; WDR81 (BioGRID) [PMID 22658674]; WHAMMP2 (BioGRID) [PMID 22658674]; XRCC6 (BioGRID) [PMID 22658674]; XRN2 (BioGRID) [PMID 22658674]; XXYLT1 (BioGRID) [PMID 22658674]; YAF2 (BioGRID) [PMID 27684187]; YARS1 (BioGRID) [PMID 22658674]; YWHAE (BioGRID) [PMID 26344197]; YWHAZ (BioGRID) [PMID 22658674]; ZBTB8OS (BioGRID) [PMID 22658674]; ZC3H18 (BioGRID) [PMID 29298432]; ZDHHC5 (IntAct) [PMID 31402609]; ZFTRAF1 (BioGRID) [PMID 22863883]; ZNF207 (BioGRID) [PMID 22658674]; ZNF215 (BioGRID) [PMID 22658674]; ZNF419 (BioGRID) [PMID 22658674]; ZNF544 (BioGRID) [PMID 22658674]; ZNF623 (BioGRID) [PMID 22658674]; ZNF76 (BioGRID) [PMID 22658674].
SHMT2 interacts with ZNF792 (BioGRID) [PMID 22658674]; ZNF8 (BioGRID) [PMID 22658674]; ZNF860 (BioGRID) [PMID 22658674]; ZNFX1 (BioGRID) [PMID 22658674]; ZRANB1 (BioGRID) [PMID 35944360]; ZUP1 (BioGRID) [PMID 22658674].
SHMT2 is in a complex with ABRAXAS2 (CORUM) [PMID 24075985].